# norfloxacin

Organism: Homo sapiens
Source: DSigDB
Evidence: approved drug, ChEMBL activity

Targets (2):
- EHMT2 (euchromatic histone lysine methyltransferase 2): Potency 8912.5 nM
- KDM4E (lysine demethylase 4E): Potency 15848.9 nM
